Organism: Nakaseomyces glabratus CBS 138
Source: Gene Ontology annotations
Aspect: biological process
Evidence codes: IEA electronic annotation

Genes annotated directly (1):
- CAGL0B02035g: acts upstream of or within, IEA

GO term: negative regulation of actin filament binding
Any process that stops, prevents or reduces the frequency, rate or extent of actin filament binding.
Identifier: GO:1904530
Synonyms: down regulation of actin filament binding; down regulation of F-actin binding; down-regulation of actin filament binding; down-regulation of F-actin binding; downregulation of actin filament binding; downregulation of F-actin binding
Parent terms: is a negative regulation of protein binding
